microRNA set: UGCCACA
Species: Gallus gallus
Database: miEAA, miRBase Seed family mature

microRNAs (1):
gga-miR-3064-3p
